Organism: Homo sapiens
Source: Enrichr library Jensen COMPARTMENTS
Set type: proteins located in a subcellular compartment
Resource: http://compartments.jensenlab.org/

Genes (45):
- MCM6 (minichromosome maintenance complex component 6)
- SETD1A (SET domain containing 1A, histone lysine methyltransferase)
- EOGT (EGF domain specific O-linked N-acetylglucosamine transferase)
- XIST (X inactive specific transcript)
- SP1 (Sp1 transcription factor)
- CTRL (chymotrypsin like)
- NELL1 (neural EGFL like 1)
- FFAR1 (free fatty acid receptor 1)
- OVGP1 (oviductal glycoprotein 1)
- HAS2 (hyaluronan synthase 2)
- SLC26A5 (solute carrier family 26 member 5)
- ADGRL2 (adhesion G protein-coupled receptor L2)
- GFPT1 (glutamine--fructose-6-phosphate transaminase 1)
- INS (insulin)
- HNRNPH1 (heterogeneous nuclear ribonucleoprotein H1)
- EGF (epidermal growth factor)
- NUP62 (nucleoporin 62)
- HAS2-AS1 (HAS2 antisense RNA 1)
- MCM3 (minichromosome maintenance complex component 3)
- TRAK1 (trafficking kinesin protein 1)
- OGA (O-GlcNAcase)
- PSPC1 (paraspeckle component 1)
- GFPT2 (glutamine--fructose-6-phosphate transaminase 2)
- NUP88 (nucleoporin 88)
- ACSL1 (acyl-CoA synthetase long chain family member 1)
- TET3 (tet methylcytosine dioxygenase 3)
- DDIT3 (DNA damage inducible transcript 3)
- SNCB (synuclein beta)
- OGN (osteoglycin)
- HSA-MIR-539-5P
- OGT (O-linked N-acetylglucosamine (GlcNAc) transferase)
- TET1 (tet methylcytosine dioxygenase 1)
- PAMR1 (peptidase domain containing associated with muscle regeneration 1)
- PC (pyruvate carboxylase)
- POMGNT2 (protein O-linked mannose N-acetylglucosaminyltransferase 2 (beta 1,4-))
- LAMA5 (laminin subunit alpha 5)
- FOXM1 (forkhead box M1)
- H2BC21 (H2B clustered histone 21)
- MLXIPL (MLX interacting protein like)
- HNRNPH2 (heterogeneous nuclear ribonucleoprotein H2)
- CAPRIN1 (cell cycle associated protein 1)
- HMX1 (H6 family homeobox 1)
- HCFC1 (host cell factor C1)
- POLL (DNA polymerase lambda)
- CSNK2A1 (casein kinase 2 alpha 1)

Gene set: Protein N-acetylglucosaminyltransferase complex
